Set: CHUK
Organism: Homo sapiens
Source: Harmonizome dataset MSigDB Cancer Gene Co-expression Modules
Set type: co-expressed gene
Association: gene-gene associations by co-expression of genes across collections of microarray samples
Measurement: gene expression by microarray or RNA-seq
conserved helix-loop-helix ubiquitous kinase. This gene encodes a member of the serine/threonine protein kinase family. The encoded protein, a component of a cytokine-activated protein complex that is an inhibitor of the essential transcription factor NF-kappa-B complex, phosphorylates sites that trigger the degradation of the inhibitor via the ubiquination pathway, thereby activating the transcription factor. [provided by RefSeq, Jul 2008] (NCBI Entrez Gene Database, 1147)
Link: http://www.broadinstitute.org/gsea/msigdb/cards/GCM_CHUK

Genes (72):
ABHD16A, ACOT8, ALKBH5, ANAPC5, ASCC1, BOD1L1, C1orf52, CAB39, CCAR1, CHD9, CHUK, COMMD9, COQ10A, CS, DCLRE1C, DDX47, DENND4A, DENR, DKFZP586I1420, EIF4EBP2, FBXL20, FOXN3, GFM2, GNA13, GPBP1,
ING1, IPO5, KLHL18, LEMD3, MED17, METTL17, MOB4, MORF4L1, MRPS5, MTMR4, MTMR7, MTPN, NF2, NXF1, OCIAD1, OTUD6B, PCF11, PCNP, PIP4P1, POLDIP3, PRPF8, PSME3, PTCD3, RBM25, RPL7L1,
SH2B1, SIN3A, SLTM, SPDL1, SPTLC1, STAMBP, SUMF2, TADA2B, TAF9B, TBC1D10B, TBC1D14, TBC1D22B, TEX261, TMED5, TMEM167B, TMX3, TOR1AIP1, TSNAX, UBE2G1, UBR7, YME1L1, ZNF274
